Gene set: agt
Organism: Homo sapiens
Source: Harmonizome dataset GeneRIF Biological Term Annotations
Set type: biological term
Association: gene-biological term associations from literature-supported statements describing functions of genes
Measurement: association by literature curation
angiotensinogen (serpin peptidase inhibitor, clade A, member 8). The protein encoded by this gene, pre-angiotensinogen or angiotensinogen precursor, is expressed in the liver and is cleaved by the enzyme renin in response to lowered blood pressure. The resulting product, angiotensin I, is then cleaved by angiotensin converting enzyme (ACE) to generate the physiologically active enzyme angiotensin II. The protein is involved in maintaining blood pressure and in the pathogenesis of essential hypertension and preeclampsia. Mutations in this gene are associated with susceptibility to essential hypertension, and can cause renal tubular dysgenesis, a severe disorder of renal tubular development. Defects in this gene have also been associated with non-familial structural atrial fibrillation, and inflammatory bowel disease. [provided by RefSeq, Jul 2008] (NCBI Entrez Gene Database, 183)

Genes (36):
CYP1A1, GPX1, AGTR1, CTSD, ATP2A2, TP53, TGFB1, SATB1, OLFM4, AGT, MGMT, NPR1, CYP11B2, PDYN, TNFRSF11B, IL6, REN, NOS3, CEBPB, HIF1A, GCLC, OTSC2, THBS2, OPRD1, OTSC5,
AGXT, USF1, NFKB1, TNF, ACE, RELN, ADD1, CXCL12, JUND, SERPINE1, HSPA8
